Organism: Arabidopsis thaliana
Source: Gene Ontology annotations
Aspect: cellular component
Evidence codes: IBA biological aspect of ancestor; IEA electronic annotation; ISS sequence or structural similarity

Genes annotated directly (3):
- PSF1 (partner of SLD five 1): part of, IEA; IBA; ISS PMID:17556508
- PSF2 (PSF2): part of, IBA
- SLD5 (DNA replication protein-like protein): part of, IBA; ISS PMID:17556508

GO term: GINS complex
A heterotetrameric protein complex that associates with replication origins, where it is required for the initiation of DNA replication, and with replication forks.
Identifier: GO:0000811
Synonyms: Go, Ichi, Ni and San complex
Parent terms: is a DNA replication preinitiation complex; part of nuclear chromosome
